Set: chaperonin-containing T-complex (GO:0005832)
Species: Caenorhabditis elegans
Database: WormEnrichr library Coexpression Predicted GO Cellular Component 2018
Set type: genes predicted for the term from their co-expression with genes already linked to it

Genes (188):
aars-2, abcf-3, acly-2, aco-2, acs-4, agef-1, ahcy-1, alkb-8, arp-1, atad-3, atp-1, atp-2, cand-1, catp-6, cct-1, cct-2, cct-3, cct-4, cct-6, cct-7, cct-8, cdc-48.1, cdc-48.2, ced-3, cgh-1,
chc-1, clh-5, copa-1, copb-1, copb-2, copd-1, copg-1, coq-8, cox-15, cra-1, csr-1, cul-3, cye-1, dab-1, daf-41, dars-1, ddl-3, dnj-13, dnj-19, dro-1, drp-1, dyci-1, ech-5, eif-2A, eif-3.E,
eif-3.H, elo-3, erfa-1, exos-4.2, F25G6.9, F44E7.4, F46B6.6, fars-1, fln-1, gars-1, gcn-1, gla-3, gld-1, gld-4, glh-2, gmps-1, gpi-1, gtbp-1, hipr-1, hpo-11, hpo-29, hrde-1, hsp-1, hsp-110, hsp-4,
hsp-6, hsp-60, hsp-90, iars-2, ima-2, imb-3, ivd-1, K04C2.2, kat-1, laf-1, larp-1, letm-1, lin-41, lis-1, marc-6, mars-1, men-1, mppb-1, mrp-4, mrpl-45, mrpl-46, mrps-15, nhl-2, npp-9, nprt-1,
nsun-1, nsun-2, ntl-3, nuo-1, nuo-5, nxf-1, ogdh-1, pab-1, par-4, parp-1, pas-4, pas-7, pdhb-1, pgm-1, pitr-1, pph-5, ppw-1, prmt-1, prmt-5, psme-4, ptc-1, qars-1, rabx-5, rack-1, rbm-28,
rde-12, rme-2, rme-8, rpl-11.1, rpl-13, rpl-14, rpl-15, rpl-18, rpl-19, rpl-24, rpl-27A, rpl-4, rpl-7, rpl-8, rpl-9, rplp-0, rpn-1, rpn-2, rpn-5, rps-11, rps-14, rps-18, rps-20, rps-3, rps-3A,
rps-4, rps-5, rps-7, rpsa-1, rpt-6, sams-3, sart-3, sdha-2, sec-23, sec-31, sep-1, skn-1, spg-7, sqd-1, sqv-4, T05H10.1, tat-5, top-3B, tpi-1, tsn-1, tufm-1, tufm-2, uba-1, ubxn-3, vbh-1,
vha-7, vig-1, vps-35, W03F9.1, W06E11.1, wago-1, wrn-1, xpd-1, xpo-3, Y37E3.17, Y54E2A.4, zyg-8, zyg-9
